Langerhans cell:Skin
Homo sapiens, Enrichr library CellMarker Augmented 2021

Set type: marker genes of a cell type
Resource: http://biocc.hrbmu.edu.cn/CellMarker/

Genes (98):
ADAP2, ADORA3, AIF1, APOBR, AQP9, ARHGAP30, C1QA, C1QB, CCL13, CCR1, CCR2, CCR5, CD1A, CD1B, CD1C, CD1E, CD207, CD209, CD300C, CD300LB, CD300LF, CD4, CD86, CLEC10A, CLEC4A,
CLEC4F, CLEC5A, CLEC7A, CPA3, CSF1R, CSF2RB, CSTA, CYBB, F13A1, FCER1A, FCER1G, FCGR2B, FCGR2C, FGD2, FGL2, FGR, FOLR2, FPR3, HCAR2, HCAR3, HCK, HK3, HLA-DMB, HLA-DPA1, HLA-DPB1,
HLA-DQA2, HLA-DQB1, HLA-DQB2, HLA-DRA, HLA-DRB1, IGSF6, IL10RA, IL1R2, IL1RN, IRF8, ITGAX, JAML, KRT1, KRT2, LILRB2, LIPN, LSP1, LY86, LYZ, MNDA, MPEG1, MS4A14, MS4A4A, MS4A6A, MS4A7,
NAPSB, NFAM1, NOD2, P2RY13, PIK3R6, PTAFR, RNASE6, RPL7AP64, RUFY4, S100A8, SIGLEC1, SIGLEC7, SIGLEC9, SLAMF8, SLC46A2, SPI1, TGM3, TIFAB, TLR8, TPSAB1, TYROBP, WDFY4, XCR1
